Organism: Mus musculus (genes given as human orthologs)
Source: Harmonizome dataset Allen Brain Atlas Adult Mouse Brain Tissue Gene Expression Profiles
Set type: tissue
Association: gene-tissue associations by differential expression of gene across tissues
Measurement: gene expression by in situ hybridization

High expression (606):
MRPL38, NANOG, ADD1, IFNK, TYROBP, LAMB3, SNRPB2, PDGFA, SMAP1, POLR2K, ADAM10, CIBAR1, BMP8A, RUFY4, HS3ST2, GBP5, SDK1, TNPO2, RMND5B, CHIT1, GPATCH1, GNB4, METTL13, OR7C1, AP4S1,
VPS8, GALNT14, SH3GL3, BLZF1, PRKAG1, SRR, SPPL2C, CD47, UTP25, B3GNT2, NDUFC2, CAB39, CELA2A, FYRD1, TMEM247, ACTN4, GRPR, ITGAD, COL20A1, WSB2, PRSS12, SLC35F3, TECRL, MYOF, CHST6,
OTC, MERTK, OR10P1, CLIC5, MRPL50, SNX18, PRPH, MED22, ANKRA2, C12orf71, ZMAT5, PDC, YPEL3, IGSF21, XKR7, SEL1L, LNX1, KCNMB3, NPEPL1, MEAF6, OR1S1, SPIRE1, FAT1, SGTB, NAGK,
INSIG2, TP53INP1, KRT80, SERINC4, LARP1, CCKBR, RSPO2, CTCF, SAPCD2, EPB42, ABI2, TLX2, CLSPN, KISS1, MUC20, CHRND, TMC2, NEXN, NDFIP2, P4HA1, DNM1L, HOXD13, ZNF366, PAX4, GIPR,
NPAT, PCDHGB1, SREBF2, MMADHC, APOM, SLITRK5, EPN2, MED10, LRRC66, SSBP3, CPB1, PPFIA3, DZIP3, POLL, HGF, OPRK1, GNG2, GAS2L3, EXOC7, C19orf67, KIAA1217, GFRA2, KIAA0319, AP3S1, GXYLT2,
BRD7, DUT, LMBRD1, DUSP29, LRRIQ1, MRPL37, RTN4, PHF14, CZIB, NANOS2, TNNC1, WARS2, NTNG2, PPP2R2C, HILPDA, SYT12, RNF224, RAD18, TTC7A, ZNF469, HACE1, VPS54, STK32C, FHL2, PDIA5,
PPP1CA, MEX3A, SQOR, CYB5A, VPS35, SAMD4B, NTRK3, ATOH8, PDE7B, FBXO42, ANKEF1, DISC1, OR11L1, SERPINA7, MICAL1, NPTX1, ESPNL, KIAA1191, PRR9, C11orf97, SYT8, GNG10, RTN4RL2, CCL21, TMEM255B,
DDA1, JAZF1, OTOS, RCCD1, MSLN, ACTG1, PRPH2, SLC25A44, NEK7, YAP1, VOPP1, PADI1, MNX1, TCAF1, ZBTB39, PAICS, VPS53, EPHB6, CYLD, OR5A1, PROKR1, ZNHIT2, FDXACB1, ARMC8, RNF130,
ADA, ANKRD33B, ALG6, SAMD7, ATRIP, TWIST1, MYCT1, MARCHF6, LMBRD2, ENTPD5, AZIN1, SF3B5, ACER1, DPPA5, FBXO47, TRIM14, PJA2, ST14, PCLAF, MAPK11, CMKLR1, TMEM95, LSM14B, FANCD2, GSDMA,
POMK, RTN1, TVP23B, GLYCTK, C10orf90, CEP55, NPHP4, SATB2, PCDHA13, ADCY2, ARF1, FAM110D, NDST1, KCNMB4, ILF2, PRPF39, TMEM221, ALKBH8, RAB7A, EXOSC6, PXMP2, SLC25A13, PKDREJ, PSMD7, COMMD4,
DNASE2B, BZW1, PPP1R9A, TMEM160, CEP20, SPG11, SLC25A14, ZNF668, MIXL1, TNFRSF8, NLRP4, CASP7, CWH43, ADAD1, TRPM8, ARHGAP25, CWC25, THY1, DNAH14, TAF7L, DENND4A, GNAO1, HNF1A, SOX18, ATG16L1,
VIPAS39, POU5F1, FAT3, SSMEM1, CACNB1, DAB2IP, KCTD11, PIP4K2C, ATP2B2, TLE4, XRCC6, PRKCI, RAB26, STXBP5, EFNA1, LRFN2, OCRL, RGS12, TMBIM4, QTMAN, HGFAC, UCHL5, SYP, AGA, KHDRBS3,
POLR2E, C12orf56, SNRNP27, DOK5, FLRT1, ZNF697, TUSC2, WNT11, ISLR2, CLEC5A, GJB4, CDC37, CASK, FER1L5, FUT1, CLEC7A, KCNT2, ME3, HSD17B14, ZFAND4, SLC68A1, RUNX3, NETO2, TAOK1, TFDP1,
POU2F2, FBXL3, WDR4, BANF1, PTGS1, DOK1, C10orf62, PSMD8, ZKSCAN8, LTO1, CAV2, PGBD1, NNMT, PLAUR, SHPK, TRMT61A, INS, NMUR2, FBXO27, DUSP18, SPP2, PPP1R35, RNF138, NCALD, DOCK3,
PDZK1IP1, CHST9, TBC1D20, SLC30A4, CASP3, MMS19, TMC7, CPA5, ATP6V0C, ACO1, B3GALT2, SEC63, LGI1, TNR, CYP2C9, PCIF1, ZNF382, LZTR1, TRAPPC6B, AGER, SERINC2, SPTLC3, ZBTB10, CDIPT, MALSU1,
MTPN, VMP1, PSRC1, UNC13D, KLK5, KCNJ6, ROM1, RAP1GDS1, POLR1D, PRSS33, TOMM40, ASIC5, BRSK1, SERPINA6, JMJD4, LKAAEAR1, CYRIB, EIF2S1, HAAO, BRIP1, THAP11, TMEM50A, CCNG2, BAG4, CRNKL1,
NECAB3, SIRPA, LACTB, COA3, TTC9B, ADGRG6, SORCS1, MLLT10, LDAF1, PCNX1, TPPP2, DKC1, FBXO43, MACROD2, PABPN1L, RUNX2, DYNLT5, TFDP2, CTNNA2, SLC30A7, PGAP3, DUS4L, MEF2B, ACKR3, MINDY4,
FBXO48, SOX30, ARFGAP3, TANGO2, GPR21, CIPC, CRACR2A, TIMM8B, THOP1, PPP6C, MRPL44, DNAAF6, STMN1, INTS7, DLGAP3, DUSP13B, NAA16, TAF9, GRM3, GRIK3, RBSN, SYNJ1, RALA, FBXO16, HOXB3,
RIGI, B4GALT6, CLDN17, VSTM2B, DDX19B, POLR2F, AOPEP, RRM2, CACNB4, PIGW, RIPOR1, ARL8B, BATF2, SLC10A7, ROCK2, PDLIM1, MLF2, BPIFB2, CD28, ZNF317, TBC1D24, SCYL3, ZNF710, TM9SF3, MTRES1,
PSPH, PRICKLE1, IDH3A, ST6GAL2, OR2T8, TAX1BP1, ST6GALNAC6, CEP15, CRK, HSPA1L, ITPA, LPCAT4, ATP5MF-PTCD1, C1QBP, TRIM71, NMT1, ADCK1, TRPM1, RNF167, DDX54, ASGR2, CLRN1, SPIB, TTC29, CCDC181,
NSMCE4A, GPR155, C1R, LYZL1, PHACTR1, ARC, MYO9B, SUCLG2, PRPF19, PDPK1, ABCE1, LRRC57, LASP1, CIT, PPP1R9B, C1orf185, RARB, MAMSTR, CHMP1A, RAB3IP, FOXN4, GASK1A, TMEM39B, ANAPC16, PTPRU,
GNG12, IFRD1, GIT1, LRRK2, PPP1R12A, WDR12, E2F7, B4GALT2, RAP2A, AFG1L, AMZ2, SORBS2, KCTD17, GCNT2, SLITRK1, CEP95, BRAP, VPS13A, AP5M1, OMP, CD3E, CLK2, FER, TMEM14A, ADORA2B,
HOXB2, CNEP1R1, KCNRG, ANGEL2, EMC2, MBNL2, ANKRD13C, HAO2, BRPF3, WRNIP1, ZC3H6, DKKL1, NUDCD3, GOLM2, NUDT14, ADGRA2, PPP4R2, GRINA, PADI3, TET3, PCNX2, TMOD4, TMUB2, REEP3, NOTCH1,
RALY, FAR1, PYCR2, COL24A1, SERPINB4, TRIM45, STIM2, MYOG, AGK, GPD2, GNPTAB, IRX6, BBIP1, ALDH3A1, EPHX3, DDX27, DTX4, ATP6V0D1, PLOD2, C5orf52, PDE1A, PHF24, CNOT7, MICU1, TPK1,
NGEF, ETV5, RTL1, SFRP4, SERTAD2, KDM7A

Low expression (641):
PIERCE2, C19orf38, CHAD, GJB5, KLRG2, NLRP3, PAH, MOGAT1, FAM89B, ODAD1, PREX2, VWA5A, LCT, ACTR5, TRIM56, SLC38A4, NXNL2, TIE1, KIRREL2, PARVA, SMPD2, PLPP2, SLC13A3, DAAM2, PRKAG3,
ALDH9A1, FTCD, CDC42EP5, CALHM4, STPG4, KIAA0040, ORAI1, PDIA6, TMEM106C, PRRX2, KNDC1, PAFAH1B3, WDR31, GCH1, ANO2, CDC7, UNC13C, FAM168B, SGCG, TESPA1, CCL25, TTC4, APOBEC3B, AHCYL2, HYLS1,
PIP4P1, FAN1, IRS2, MRAP2, KCTD8, FGF4, SPTSSB, CRLF2, IL31RA, TMEM184B, SULT6B1, PRKCSH, PACSIN2, MFNG, SLC2A1, DDX55, LILRB4, TSC22D1, XAB2, NPFF, MC3R, FCHSD2, ATP1B2, STAT3, MTM1,
RUSF1, SREBF1, CSF2RA, SECTM1, TIMP2, JUN, TMX1, CMAS, LEMD2, EPYC, ATP1A2, SKIDA1, THUMPD1, MAP3K20, HDC, CFD, OR2C1, VIM, SLC29A4, ARRDC1, KCNN3, STK36, TOB2, RNF170, TASL,
RAB11A, GJA1, TXNRD1, PIGT, NOP9, ERAS, GUCY2F, BCAN, TMEM145, CREB3L1, C5orf46, UBQLNL, PNPLA3, ABHD11, VSIG10, RARRES2, SLC11A2, UPK1B, MASP2, SFRP2, ABAT, VPS35L, PPIB, MKRN2OS, TRIP4,
RING1, ITGB5, SLC51A, OR1J1, BEX3, SLC22A12, LCP2, JUNB, PPP4C, SGMS1, TMEM14C, C2orf42, LMX1B, ZBTB7B, MROH7, GLI2, PDE6B, CRYGN, CTNNAL1, CENPI, ZFP30, PARP10, ERICH6B, TAF9B, GJB6,
CAMK2D, STON1, FGG, SERINC5, DIO1, TTC38, VAMP1, S100A16, NDRG2, POU4F1, CMTM8, GPN3, DUSP2, SLC26A5, ALPK3, SPARC, UBXN2A, SASS6, SLC35A3, COL13A1, STX18, FNBP1, FAU, ARHGAP36, TPCN2,
ZXDC, SLC39A12, FERMT3, MT-ND3, TMEM80, GPR37L1, ODF2, RERE, SMG1, DERA, CARS1, NEK8, MXRA8, GFAP, NKIRAS2, DPYSL2, ETV6, IL17RB, PKIG, IL1R2, DNAJC27, FZD1, EXOC3L2, SHKBP1, RBM27,
HLA-DQA1, TSSK4, AQP4, FN1, MAVS, SUFU, TMEM107, WNT2B, LY96, ARL14, MCC, MFSD2A, NUBPL, ZBTB49, RPS17, BICRA, PIM3, VSX2, CHTF18, PHLDA1, LMBR1L, LMTK1, SNX22, SYTL3, FANCC,
PKD2L1, TFCP2, ERLIN1, TMUB1, OR51E1, GLUL, IVD, PTGES3L, NECTIN1, BICC1, CITED1, PGLYRP1, CCDC47, HCN4, RBPMS, GULP1, CWC15, FXYD4, ATAD5, TMEM176A, DLX2, MIER1, TST, PLA2G7, HLX,
TMPRSS11F, SOX15, REC8, LRRC20, UBN2, HADH, UTS2B, MAP3K21, DPYD, GRHL2, SLC18A2, CLUH, LYRM4, HYCC2, EPCIP, RNF212, HMGA1, CES4A, IQSEC1, GRAMD1A, UTF1, MRPS15, SYNE2, DNAH11, SBNO2,
CLK1, SLC44A4, C2, KLF2, ZSWIM9, GPC4, ZCRB1, TINAGL1, MMP15, ATP1A4, APPL2, VIL1, AGBL1, DECR1, FABP12, UQCRFS1, SLC47A1, WDR35, CACNA1S, CD247, AFF1, GABARAP, IGSF3, CCKAR, GALE,
CIDEB, MICB, PDLIM2, TREML2, SMIM23, MAPK3, PIEZO1, DNLZ, RASA1, ZNF558, ITIH5, ITGB1, CD46, RAB3GAP2, ZNG1A, KAT5, EDN2, LANCL1, DEPDC1, SETD1A, ADCY8, SERPINB1, TSPAN8, LAMP2, VRK2,
LRP2BP, PLA2R1, CARMIL3, SLC9A8, ARHGAP12, ID3, FBXO41, PPP2R5D, SPAG1, TTPA, FAM193A, CP, PRKN, MACROH2A2, SMTN, SMOC1, ZSWIM5, MS4A7, PIGN, TRIM68, PAPPA, TLN1, MPZ, HSPB8, RBM34,
SLC16A3, KRT13, ARHGAP6, SAT1, SRP19, NR1H3, IL17RC, GSDMD, ODF2L, GPAT3, VEGFA, VCP, ANTKMT, MLC1, SIL1, TSPAN6, SLC39A13, PTTG1IP, RANBP1, PDK4, RAB9B, PRXL2B, CD320, RFT1, AHNAK,
C1QL2, PALM2AKAP2, NOTCH2, HEATR6, RGS3, MRPL10, SBK3, NID1, LUC7L2, CD36, CELSR3, BEGAIN, HENMT1, ABCA12, AGTRAP, LRRC3C, ZFP91, ANO6, EPAS1, CLDND2, KPNA4, TBC1D25, SYAP1, PDE6C, ARMCX3,
LPAR6, STYXL1, ATP5PF, TRAP1, SERPING1, ARFIP1, STON2, CDK20, MOGAT2, GPC5, SCN7A, IL27RA, HYAL1, MGP, CDH3, PCDH10, IL13RA1, CHPT1, SIRT1, ERMARD, MCM8, SDC4, MMP7, CYP2C18, AQP7,
MFSD6L, ZCCHC7, HORMAD1, PPP1R10, TANC1, VARS1, DCN, MYH13, PELO, TTLL7, CEP41, IZUMO3, SERP1, RANGAP1, ID4, SGSM3, CIZ1, CCNB2, SMC5, VPREB3, GMPS, CECR2, DMRT3, TMEM47, YARS1,
CGAS, TMX4, ALDOC, FSTL1, MKI67, IMPDH1, PTGDS, NDN, TRPM3, NAA30, PRDX1, LIG3, USP9X, MPG, ADCYAP1R1, RBL2, KCNH8, TMEM106A, USP8, LOC728392, P2RX6, GPX7, PCGF2, APC2, LHX9,
DISP2, PLXNB2, RMDN2, CYP1B1, ANKRD33, ALDH1L1, EFEMP2, RBBP5, LAPTM4A, HNRNPD, MTHFD2, PHF2, SUV39H2, PRND, GTPBP10, DOK7, PRR18, DNAJC5G, GJA5, SFPQ, TPRA1, CUL4B, BRD8, MPI, INCENP,
SMARCAL1, ASB6, INTS4, REEP5, RIT2, CAPRIN2, BPGM, NRSN1, ID1, PANK4, AMACR, PNMA8B, TNXB, EMP3, NAGS, PBXIP1, C19orf47, YWHAQ, INCA1, TMEM252, REPS1, CWF19L2, EPHX1, RBM8A, PARP2,
GABRA2, UBE2J1, HADHB, STK33, RNASET2, RRP1B, ENPEP, FZD8, MOB3B, SRMS, ADGRE5, MAOA, BCS1L, BTBD3, RREB1, TEAD1, HTR4, ZNF426, MYCBPAP, SPARCL1, MIF4GD, SCRN2, FRRS1, AMIGO2, PTGFR,
RAB39A, NHERF2, ST6GALNAC3, UFC1, TAS2R13, RNF13, SNCG, UCK2, NUDCD2, MRPL54, STAT1, BEND6, RAPGEF6, ZPBP, SNTB1, RANBP10, ATP11A, CIB1, SHARPIN, ZIC5, TPST1, FLT1, SPIC, RFX1, CHD7,
ASB9, ZCCHC24, IGF2, TMBIM1, IKZF4, SULT1C3, UBD, SP1, PCID2, ZFP36, SLC5A2, NOL7, SELENOP, ZNF276, ETNPPL, DMWD, WDR5B, BLTP2, P3H4, LYRM1, ANKUB1, CBR1, FCGR2A, EEF1AKMT2, NUDT4,
POMC, COPG2, PAK4, CSK, FGFR1, KCNJ16, FGD1, RBP1, PRSS27, ADGB, INKA1, CTDSP1, HSPE1, FAM124B, NOL3, DCTN1, ODF4, DISP1, RASSF8, DRAP1, DGCR2, MIDEAS, STMND1, ICE2, TM9SF4,
PGF, ITGB3BP, CTIF, ZIC3, UCK1, CARMIL2, IRX1, C1orf54, DLK1, LRIG1, C8orf74, MUM1, CCDC146, KL, EVA1A, RPS15A

Gene set: Gustatory areas, layer 6a
